Organism: Homo sapiens
Source: Probes & Drugs

Targets (8):
- CAMLG (calcium modulating ligand): modulator
- CYP2C19 (cytochrome P450 family 2 subfamily C member 19): biochemical pActivity 4.91
- CYP2C9 (cytochrome P450 family 2 subfamily C member 9): biochemical pActivity 4.87
- CYP3A4 (cytochrome P450 family 3 subfamily A member 4): biochemical pActivity 4.23
- ERVW-4 (endogenous retrovirus group W member 4): cellular pActivity 7.35
- PPIA (peptidylprolyl isomerase A): inhibitor; biochemical pActivity 8.61; cellular pActivity 5.81; drug target
- PPIB (peptidylprolyl isomerase B): biochemical pActivity 8.26
- PPIF (peptidylprolyl isomerase F): biochemical pActivity 8.51

Compound: SCY-635
